SDK1
Homo sapiens, Harmonizome dataset Pathway Commons Protein-Protein Interactions

sidekick cell adhesion molecule 1.  (NCBI Entrez Gene Database, 221935)

Link: http://www.ncbi.nlm.nih.gov/gene/221935
Set type: interacting protein
Association: protein-protein associations from low-throughput or high-throughput protein-protein interaction data
Measurement: association by data aggregation

Genes (51):
- AMOTL2 (angiomotin like 2)
- ARSB (arylsulfatase B)
- ASPM (assembly factor for spindle microtubules)
- ATAD3B (ATPase family AAA domain containing 3B)
- CAVIN1 (caveolae associated protein 1)
- CAVIN3 (caveolae associated protein 3)
- CEP170 (centrosomal protein 170)
- CNMD (chondromodulin)
- CSPP1 (centrosome and spindle pole associated protein 1)
- DOCK7 (dedicator of cytokinesis 7)
- ERBIN (erbb2 interacting protein)
- HSPA8 (heat shock protein family A (Hsp70) member 8)
- IK (IK cytokine)
- IKZF2 (IKAROS family zinc finger 2)
- IL4R (interleukin 4 receptor)
- IQCE (IQ motif containing E)
- KIF25 (kinesin family member 25)
- KNDC1 (kinase non-catalytic C-lobe domain containing 1)
- LMNA (lamin A/C)
- LMO7 (LIM domain 7)
- LNX1 (ligand of numb-protein X 1)
- LRPPRC (leucine rich pentatricopeptide repeat containing)
- MAX (MYC associated transcriptional regulator X)
- MFGE8 (milk fat globule EGF and factor V/VIII domain containing)
- MICALL2 (MICAL like 2)
- MIPEP (mitochondrial intermediate peptidase)
- MLH3 (mutL homolog 3)
- MYC (MYC proto-oncogene, bHLH transcription factor)
- NAV2 (neuron navigator 2)
- NLRX1 (NLR family member X1)
- NRXN3 (neurexin 3)
- PABIR2 (PABIR family member 2)
- PDZD2 (PDZ domain containing 2)
- PRPF40A (pre-mRNA processing factor 40A)
- PTPN14 (protein tyrosine phosphatase non-receptor type 14)
- RAB11FIP5 (RAB11 family interacting protein 5)
- RCOR3 (REST corepressor 3)
- RIMS2 (regulating synaptic membrane exocytosis 2)
- RIN3 (Ras and Rab interactor 3)
- ROBO2 (roundabout guidance receptor 2)
- SCO2 (synthesis of cytochrome C oxidase 2)
- SEC31B (SEC31 homolog B, COPII component)
- SPATA31E1 (SPATA31 subfamily E member 1)
- SPEG (striated muscle enriched protein kinase)
- TTN (titin)
- TUBA4A (tubulin alpha 4a)
- TUT4 (terminal uridylyl transferase 4)
- UBA52 (ubiquitin A-52 residue ribosomal protein fusion product 1)
- UBC (ubiquitin C)
- XDH (xanthine dehydrogenase)
- XYLT1 (xylosyltransferase 1)
